Organism: Danio rerio
Source: Alliance of Genome Resources disease annotations
Evidence codes: IEA electronic annotation

Associated genes (1):
- camk2a (calcium/calmodulin dependent protein kinase II alpha): implicated via orthology, IEA based on CAMK2A (Hsa)

Disease: autosomal recessive intellectual developmental disorder 63
An autosomal recessive intellectual developmental disorder that has material basis in homozygous mutation in the CAMK2A gene on chromosome 5q32.
Identifier: DOID:0081224
Synonyms: INTELLECTUAL DISABILITY, AUTOSOMAL RECESSIVE 63; mental retardation, autosomal recessive 63; MRT63
Parent terms: is a autosomal recessive intellectual developmental disorder
